positive regulation of extracellular matrix organization
Homo sapiens, Gene Ontology annotations

Any process that activates or increases the frequency, rate or extent of extracellular matrix organization.

Identifier: GO:1903055
Synonyms: positive regulation of extracellular matrix organisation; up regulation of extracellular matrix organisation; up regulation of extracellular matrix organization; up-regulation of extracellular matrix organisation; up-regulation of extracellular matrix organization; upregulation of extracellular matrix organisation
Parent terms: is a positive regulation of cellular component organization; is a regulation of extracellular matrix organization
Regulates: positively regulates extracellular matrix organization
Child terms with annotated genes: positive regulation of extracellular matrix constituent secretion (3); positive regulation of extracellular matrix disassembly (14); positive regulation of extracellular matrix assembly (10); positive regulation of collagen fibril organization (4)
Aspect: biological process
Evidence codes: IEA electronic annotation; ISS sequence or structural similarity

Genes annotated directly (4):
- ABL1 (ABL proto-oncogene 1, non-receptor tyrosine kinase): involved in, IEA
- CFLAR (CASP8 and FADD like apoptosis regulator): involved in, IEA
- RB1 (RB transcriptional corepressor 1): involved in, ISS (occurs in aortic valve leaflet; part of aortic valve morphogenesis); IEA
- RUNX1 (RUNX family transcription factor 1): involved in, ISS

Further genes annotated to more specific terms (29):
FSCN1, TNXB, STAT3, CARMIL2, IL6, TGFBR1, SMAD3, RGCC, EMILIN1, COLGALT1, BMP2, POPDC1, CLASP2, DDR2, MIR205, CLASP1, TGFB2, HPSE, AGT, SMAD4, MELTF, NDRG4, TGFB1, PLAU, MIR27B,
PLAUR, PDPN, EFEMP2, IER3IP1
